# establishment of mitotic spindle orientation

Organism: Homo sapiens
Source: Gene Ontology annotations
Aspect: biological process
Evidence codes: IBA biological aspect of ancestor; IDA direct assay; IEA electronic annotation; IGI genetic interaction; IMP mutant phenotype; ISS sequence or structural similarity; NAS non-traceable author statement

A cell cycle process that sets the alignment of mitotic spindle relative to other cellular structures.

Genes annotated directly (32):
- ANKFN1 (ankyrin repeat and fibronectin type III domain containing 1): involved in, IBA
- ARHGEF2 (Rho/Rac guanine nucleotide exchange factor 2): involved in, IEA
- BCCIP (BRCA2 and CDKN1A interacting protein): involved in, IMP PMID:28394342
- CCDC66 (coiled-coil domain containing 66): involved in, IMP PMID:35849559
- CDK5RAP2 (CDK5 regulatory subunit associated protein 2): involved in, ISS; IBA; IEA
- CENPA (centromere protein A): involved in, IMP PMID:19468067
- DCTN1 (dynactin subunit 1): involved in, IMP PMID:22327364; IBA
- DYNLT1 (dynein light chain Tctex-type 1): involved in, ISS
- ENKD1 (enkurin domain containing 1): involved in, IMP PMID:35197565
- GJA1 (gap junction protein alpha 1): involved in, IMP (occurs in mammary gland epithelial cell) PMID:30992345
- GNAI1 (G protein subunit alpha i1): involved in, NAS PMID:11781568
- GPSM1 (G protein signaling modulator 1): involved in, NAS PMID:22074847; IBA
- GPSM2 (G protein signaling modulator 2): involved in, NAS PMID:11781568; NAS PMID:22074847; IMP PMID:22327364; IMP PMID:23870127; 1 more
- HDAC3 (histone deacetylase 3): involved in, IDA PMID:34608293
- HTT (huntingtin): involved in, IMP PMID:20696378
- INPPL1 (inositol polyphosphate phosphatase like 1): involved in, ISS
- INSC (INSC spindle orientation adaptor protein): involved in, NAS PMID:22074847
- ITGB1 (integrin subunit beta 1): involved in, IMP (occurs in mammary gland epithelial cell) PMID:30992345
- KAT5 (lysine acetyltransferase 5): involved in, IDA PMID:34608293
- MAPRE1 (microtubule associated protein RP/EB family member 1): involved in, IDA PMID:34608293
- MISP (mitotic spindle positioning): involved in, IMP PMID:23574715
- NDC80 (NDC80 kinetochore complex component): involved in, IMP PMID:19468067
- NDE1 (nudE neurodevelopment protein 1): involved in, IMP PMID:19468067; IBA
- NDEL1 (nudE neurodevelopment protein 1 like 1): involved in, IBA
- NSFL1C (NSFL1 cofactor): involved in, IGI with UBXN2B PMID:23649807; IBA; IEA
- NUMA1 (nuclear mitotic apparatus protein 1): involved in, NAS PMID:11781568; IDA PMID:21816348; IMP PMID:24996901; IMP PMID:26765568; 3 more
- PAFAH1B1 (platelet activating factor acetylhydrolase 1b regulatory subunit 1): involved in, IMP PMID:11056532; IEA
- PKHD1 (PKHD1 ciliary IPT domain containing fibrocystin/polyductin): involved in, ISS; IEA
- SAPCD2 (suppressor APC domain containing 2): involved in, ISS; IEA
- SPDL1 (spindle apparatus coiled-coil protein 1): involved in, IMP PMID:19468067; IBA
- UBXN2B (UBX domain protein 2B): involved in, IGI with NSFL1C PMID:23649807; IBA; IEA
- ZW10 (zw10 kinetochore protein): involved in, IMP PMID:19468067

Complexes and other annotated entities (3):
- GNAI1-GPSM2-NUMA1, spindle orientation complex: involved in, NAS PMID:11781568
- GPSM1-INSC complex: involved in, NAS PMID:22074847
- GPSM2-INSC complex: involved in, NAS PMID:22074847

Identifier: GO:0000132
Synonyms: establishment of spindle orientation involved in mitotic cell cycle; mitotic spindle orientation; orienting of mitotic spindle
Parent terms: is a establishment of mitotic spindle localization; is a establishment of spindle orientation
